# GOCC_ENDOPEPTIDASE_COMPLEX

Organism: Mus musculus
Source: MSigDB 2026.2.Mm, GO cellular component

endopeptidase complex

Members (112):
- Adrm1 (adhesion regulating molecule 1 26S proteasome ubiquitin receptor)
- Adrm1b (adhesion regulating molecule 1B)
- Arxes1 (adipocyte-related X-chromosome expressed sequence 1)
- Arxes2 (adipocyte-related X-chromosome expressed sequence 2)
- C3 (complement component 3)
- Capn1 (calpain 1)
- Capn2 (calpain 2)
- Capns1 (calpain, small subunit 1)
- Capns2 (calpain, small subunit 2)
- Casp1 (caspase 1)
- Casp2 (caspase 2)
- Casp3 (caspase 3)
- Casp6 (caspase 6)
- Casp7 (caspase 7)
- Casp8 (caspase 8)
- Casp9 (caspase 9)
- Cfh (complement component factor h)
- Cfhr4 (complement factor H-related 4)
- Cfi (complement component factor i)
- Cflar (CASP8 and FADD-like apoptosis regulator)
- Cradd (CASP2 and RIPK1 domain containing adaptor with death domain)
- Dnajb2 (DnaJ heat shock protein family (Hsp40) member B2)
- Elp2 (elongator acetyltransferase complex subunit 2)
- Espl1 (extra spindle pole bodies 1, separase)
- F10 (coagulation factor X)
- F11 (coagulation factor XI)
- F2 (coagulation factor II)
- F3 (coagulation factor III, tissue factor)
- F7 (coagulation factor VII)
- Fadd (Fas associated via death domain)
- Fcna (ficolin A)
- Fcnb (ficolin B)
- Gpaa1 (GPI anchor attachment protein 1)
- Hspb1 (heat shock protein family B (small) member 1)
- Htra2 (HtrA serine peptidase 2)
- Ide (insulin degrading enzyme)
- Immp1l (IMP1 inner mitochondrial membrane peptidase-like (S. cerevisiae))
- Immp2l (IMP2 inner mitochondrial membrane peptidase-like (S. cerevisiae))
- Masp1 (MBL associated serine protease 1)
- Masp2 (MBL associated serine protease 2)
- Mbl2 (mannose-binding lectin (protein C) 2)
- Pidd1 (p53 induced death domain protein 1)
- Pigk (phosphatidylinositol glycan anchor biosynthesis, class K)
- Pigs (phosphatidylinositol glycan anchor biosynthesis, class S)
- Pigt (phosphatidylinositol glycan anchor biosynthesis, class T)
- Pigu (phosphatidylinositol glycan anchor biosynthesis, class U)
- Plau (plasminogen activator, urokinase)
- Plaur (plasminogen activator, urokinase receptor)
- Pmpca (peptidase (mitochondrial processing) alpha)
- Pmpcb (peptidase (mitochondrial processing) beta)
- Prickle1 (prickle planar cell polarity protein 1)
- Proc (protein C)
- Psma1 (proteasome subunit alpha 1)
- Psma2 (proteasome subunit alpha 2)
- Psma3 (proteasome subunit alpha 3)
- Psma4 (proteasome subunit alpha 4)
- Psma5 (proteasome subunit alpha 5)
- Psma6 (proteasome subunit alpha 6)
- Psma7 (proteasome subunit alpha 7)
- Psma8 (proteasome subunit alpha 8)
- Psmb1 (proteasome (prosome, macropain) subunit, beta type 1)
- Psmb10 (proteasome (prosome, macropain) subunit, beta type 10)
- Psmb11 (proteasome (prosome, macropain) subunit, beta type, 11)
- Psmb2 (proteasome (prosome, macropain) subunit, beta type 2)
- Psmb3 (proteasome (prosome, macropain) subunit, beta type 3)
- Psmb4 (proteasome (prosome, macropain) subunit, beta type 4)
- Psmb5 (proteasome (prosome, macropain) subunit, beta type 5)
- Psmb6 (proteasome (prosome, macropain) subunit, beta type 6)
- Psmb7 (proteasome (prosome, macropain) subunit, beta type 7)
- Psmb8 (proteasome (prosome, macropain) subunit, beta type 8 (large multifunctional peptidase 7))
- Psmb9 (proteasome (prosome, macropain) subunit, beta type 9 (large multifunctional peptidase 2))
- Psmc1 (protease (prosome, macropain) 26S subunit, ATPase 1)
- Psmc2 (proteasome (prosome, macropain) 26S subunit, ATPase 2)
- Psmc3 (proteasome (prosome, macropain) 26S subunit, ATPase 3)
- Psmc4 (proteasome (prosome, macropain) 26S subunit, ATPase, 4)
- Psmc5 (protease (prosome, macropain) 26S subunit, ATPase 5)
- Psmc6 (proteasome (prosome, macropain) 26S subunit, ATPase, 6)
- Psmd1 (proteasome (prosome, macropain) 26S subunit, non-ATPase, 1)
- Psmd10 (proteasome (prosome, macropain) 26S subunit, non-ATPase, 10)
- Psmd11 (proteasome (prosome, macropain) 26S subunit, non-ATPase, 11)
- Psmd12 (proteasome (prosome, macropain) 26S subunit, non-ATPase, 12)
- Psmd13 (proteasome (prosome, macropain) 26S subunit, non-ATPase, 13)
- Psmd14 (proteasome (prosome, macropain) 26S subunit, non-ATPase, 14)
- Psmd2 (proteasome (prosome, macropain) 26S subunit, non-ATPase, 2)
- Psmd3 (proteasome (prosome, macropain) 26S subunit, non-ATPase, 3)
- Psmd4 (proteasome (prosome, macropain) 26S subunit, non-ATPase, 4)
- Psmd5 (proteasome (prosome, macropain) 26S subunit, non-ATPase, 5)
- Psmd6 (proteasome (prosome, macropain) 26S subunit, non-ATPase, 6)
- Psmd7 (proteasome (prosome, macropain) 26S subunit, non-ATPase, 7)
- Psmd8 (proteasome (prosome, macropain) 26S subunit, non-ATPase, 8)
- Psmd9 (proteasome (prosome, macropain) 26S subunit, non-ATPase, 9)
- Psme1 (proteasome (prosome, macropain) activator subunit 1 (PA28 alpha))
- Psme2 (proteasome (prosome, macropain) activator subunit 2 (PA28 beta))
- Psme3 (proteaseome (prosome, macropain) activator subunit 3 (PA28 gamma, Ki))
- Psme4 (proteasome (prosome, macropain) activator subunit 4)
- Pttg1 (pituitary tumor-transforming gene 1)
- Sec11a (SEC11 homolog A, signal peptidase complex subunit)
- Sec11c (SEC11 homolog C, signal peptidase complex subunit)
- Sem1 (SEM1, 26S proteasome complex subunit)
- Slc10a2 (solute carrier family 10, member 2)
- Spcs1 (signal peptidase complex subunit 1 homolog (S. cerevisiae))
- Spcs2 (signal peptidase complex subunit 2 homolog (S. cerevisiae))
- Spcs3 (signal peptidase complex subunit 3 homolog (S. cerevisiae))
- Thbd (thrombomodulin)
- Ubqln4 (ubiquilin 4)
- Ubr1 (ubiquitin protein ligase E3 component n-recognin 1)
- Uchl5 (ubiquitin carboxyl-terminal esterase L5)
- Uqcrc1 (ubiquinol-cytochrome c reductase core protein 1)
- Usp25 (ubiquitin specific peptidase 25)
- Vcp (valosin containing protein)
- Zfand2a (zinc finger, AN1-type domain 2A)
- Zfand2b (zinc finger, AN1 type domain 2B)

Exact source: GO:1905369
